Abnormal atrioventricular conduction
Homo sapiens, DisGeNET, all sources

UMLS: C4025244
Class: Pathologic Function

Score 0.1 to 0.3 (7):
LMNA, SDHA, SDHB, SDHD, RRM2B, RNASEH1, SDHAF1
